Structure: adult olfactory receptor neuron Or47b
Species: Drosophila melanogaster
Database: Alliance of Genome Resources curated wild-type expression
Description: Adult olfactory receptor neuron (ORN) that expresses Or47b (Benton et al., 2025). It also expresses fruitless (Yu et al., 2010) and sNPF (Carlsson et al., 2010). It innervates the antennal lobe glomerulus VA1v bilaterally, fasciculating with the antennal lobe commissure (Kaur et al., 2019). Its dendrite transduces signals from antennal trichoid sensillum at4 (Couto et al., 2005; Grabe et al., 2016). It responds to a pheromone secreted by males and females (van der Goes et al., 2007). It develops from an Nab precursor (Benton et al., 2025). There are around 40-50 of these cells on each side (Benton et al., 2025).
Identifier: FBbt:00067056
Synonyms: adult ORN Or47b; odorant receptor neuron Or47b; odorant receptor neuron VA1v; ORN (Or47b); ORN at4A; ORN at4Z
Parent terms: is a fruitless expressing neuron; is a sNPF neuron; is a antennal olfactory receptor neuron of trichoid sensillum; is a bilateral antennal lobe receptor neuron; is a adult neurosecretory neuron; is a adult peptidergic neuron; is a adult pheromone-sensing neuron

Genes expressed here (19):
- acj6 (abnormal chemosensory jump 6): (adult stage, immunohistochemistry) PMID:22427741
- amos (absent MD neurons and olfactory sensilla): (adult stage, in situ reporter) PMID:31681838
- DIP-delta (Dpr-interacting protein delta): (adult stage, in situ reporter) PMID:30102700
- DIP-eta (Dpr-interacting protein eta): (adult stage, in situ reporter) PMID:30102700
- DIP-theta (Dpr-interacting protein theta): (adult stage, in situ reporter) PMID:30102700
- dpr10 (defective proboscis extension response 10): (adult stage, in situ reporter) PMID:30102700
- dpr11 (defective proboscis extension response 11): (adult stage, in situ reporter) PMID:30102700
- dpr2 (defective proboscis extension response 2): (adult stage, in situ reporter) PMID:30102700
- dpr3 (defective proboscis extension response 3): (adult stage, in situ reporter) PMID:30102700
- dpr8 (defective proboscis extension response 8): (adult stage, in situ reporter) PMID:30102700
- dpr9 (defective proboscis extension response 9): (adult stage, in situ reporter) PMID:30102700
- Eip93F (Ecdysone-induced protein 93F): (adult stage, RNA in situ) PMID:22427741
- Fer1 (48 related 1): (adult stage, RNA in situ) PMID:22427741
- fru (fruitless): (adult stage, in situ reporter) PMID:21964331
- Or47b (Odorant receptor 47b): (adult stage, in situ reporter) PMID:37782557; (adult stage, in situ reporter) PMID:16139208; 4 more
- ppk23 (pickpocket 23): (adult stage, in situ reporter) PMID:22457513
- ppk25 (pickpocket 25): (adult stage, in situ reporter) PMID:22457513
- Ten-m (Tenascin major): (adult stage, in situ reporter) PMID:22425994
- Xbp1 (X box binding protein-1): (adult stage, RNA in situ) PMID:22427741
